GO term: mitochondrial outer membrane permeabilization involved in programmed cell death
Species: Rattus norvegicus
Database: Gene Ontology annotations
Description: The process by which the mitochondrial outer membrane becomes permeable to the passing of proteins and other molecules from the intermembrane space to the cytosol as part of a programmed cell death process.
Identifier: GO:1902686
Synonyms: mitochondrial outer membrane permeabilization during programmed cell death; mitochondrion outer membrane permeabilization involved in programmed cell death; positive regulation of mitochondrial membrane permeability involved in PCD; positive regulation of mitochondrial membrane permeability involved in programmed cell death; positive regulation of transport across mitochondrial membrane involved in PCD; positive regulation of transport across mitochondrial membrane involved in programmed cell death
Parent terms: is a positive regulation of mitochondrial membrane permeability; part of programmed cell death
Child terms with annotated genes: positive regulation of mitochondrial membrane permeability involved in apoptotic process (16)
Aspect: biological process
Evidence codes: IEA electronic annotation; IMP mutant phenotype; ISO sequence orthology; ISS sequence or structural similarity

Genes annotated directly (2):
- Ppif (peptidylprolyl isomerase F): involved in, ISS; ISO
- Spg7 (SPG7 matrix AAA peptidase subunit, paraplegin): involved in, IMP PMID:26387735; IEA

Further genes annotated to more specific terms (16):
Atf2 Bax Bcl2l11 Bid Bloc1s2 Bnip3 Eya2 Mir29a Mir29b-3 Mir29b1 Mir29b2 Rhot1 Rhot2 Rnf135 Stpg1 Vdac2
